Organism: Xenopus laevis
Source: Alliance of Genome Resources disease annotations
Evidence codes: IEA electronic annotation

Associated genes (1):
- tars1.L (threonyl-tRNA synthetase 1 L homeolog): implicated via orthology, IEA based on TARS1 (Hsa)

Disease: nonphotosensitive trichothiodystrophy 7
A nonphotosensitive trichothiodystrophy characterized by cysteine- and threonine-deficient hair that displays a diagnostic alternating light and dark 'tiger-tail' banding pattern under polarization microscopy, as well as ichthyosis that has material basis in homozygous or compound heterozygous mutation in the TARS1 gene on chromosome 5p13.3.
Identifier: DOID:0111870
Synonyms: TARS1-RELATED CONDITION; TTD7
Parent terms: is a autosomal recessive disease; is a nonphotosensitive trichothiodystrophy
